Gene set: Systemic candidiasis
Species: Homo sapiens
Database: Enrichr library Rare Diseases AutoRIF ARCHS4 Predictions
Set type: genes associated with a disease
Resource: https://amp.pharm.mssm.edu/geneshot/

Genes (200):
MPEG1 PFKFB3 NFKB2 FERMT3 CSF1R CD68 LILRB1 ADGRE5 SQOR MYO1F STX11 HCK CD4 MGAT1 LGALS9 ELF4 SECTM1 EFHD2 HLA-B RHOG TNFAIP2 CYBB LILRA6 CYTH1 NCF2
IFNGR2 PLEKHO1 TRIM25 CSF2RB MAPKAPK2 ARAP1 SIGLEC1 RAB5C VSIR TLN1 BCL3 VAV1 RAPGEF1 GRN ABCD1 TCIRG1 IL10RA GRINA IL17RA VASP PPP1R18 LILRB2 CTDSP1 PILRA LAMP1
SIGLEC9 CEBPB CD14 TOM1 THEMIS2 ELL CCR1 RAB35 PTPN6 PARP12 TNFRSF14 FMNL1 PLCB2 PTAFR LRRC25 ADORA2A ISY1-RAB43 PARP10 CLEC4E CTSS TMBIM1 MAN2B1 PIK3AP1 DHX58 PRKCD
LILRB4 GNAI2 CYTH4 ARHGAP30 TICAM1 SBNO2 CSK FCER1G CHST11 LILRB3 AOAH IL6R CCR5 TGFB1 TNIP1 MOB3C ITGAX ITGAM TLR2 TLR8 GPSM3 ZC3H12A SH3BP1 AMPD3 NCF1C
GMIP HLA-E RELB ICAM1 EMILIN2 MYO9B CHMP4B CTSH GRK2 SPI1 NPL MAP2K3 HLA-A PSAP GRAMD1A ANXA11 MVP NCF1B NFKB1 TAP1 PLEKHO2 FGR RIN3 PPM1M LAPTM5
PIK3R5 TNFRSF1A ZYX SLC15A3 GAA OSCAR MX2 GAK AP5B1 ACSL1 TRAF1 PLAUR CTSZ ADAM8 LRP10 ARHGAP27 EHBP1L1 SLC43A2 LCP1 IFI30 STAT6 HCLS1 MSC APOBR C5AR1
NFAM1 CHST15 NCF1 NCF4 TYMP TBXAS1 TMEM127 GBP2 NFKBIE NADK PIM3 BCL6 NINJ1 FCGRT TNFRSF1B TBC1D2B ZNF710 RNF19B SMAP2 IRF5 SIRPA HELZ2 TYROBP WAS RELT
ALOX5 CXCL16 UNC93B1 SLC11A1 CYBA ARHGEF2 ARRB2 RPS6KA1 GPR84 LITAF AQP9 EHD1 NCKAP1L ADGRE2 NOD2 LYN NUCB1 HK3 FURIN C3AR1 STXBP2 STK40 C1QC TLR4 OGFR
